enzyme binding (GO:0019899)
Rattus norvegicus, miEAA, GO Annotations indirect mature

microRNAs (56):
- rno-let-7a-5p
- rno-let-7d-3p
- rno-let-7d-5p
- rno-let-7e-5p
- rno-miR-1-3p
- rno-miR-101a-3p
- rno-miR-106b-5p
- rno-miR-124-3p
- rno-miR-132-3p
- rno-miR-138-5p
- rno-miR-140-5p
- rno-miR-144-3p
- rno-miR-145-5p
- rno-miR-146a-5p
- rno-miR-16-5p
- rno-miR-17-5p
- rno-miR-181a-5p
- rno-miR-195-5p
- rno-miR-199a-5p
- rno-miR-19b-3p
- rno-miR-200a-3p
- rno-miR-206-3p
- rno-miR-21-3p
- rno-miR-21-5p
- rno-miR-212-3p
- rno-miR-216a-5p
- rno-miR-218a-5p
- rno-miR-23b-5p
- rno-miR-24-3p
- rno-miR-26a-5p
- rno-miR-26b-5p
- rno-miR-27a-3p
- rno-miR-27a-5p
- rno-miR-27b-3p
- rno-miR-290
- rno-miR-29a-3p
- rno-miR-29b-1-5p
- rno-miR-30a-5p
- rno-miR-30b-5p
- rno-miR-30c-5p
- rno-miR-30e-5p
- rno-miR-322-5p
- rno-miR-34a-3p
- rno-miR-34a-5p
- rno-miR-350
- rno-miR-351-5p
- rno-miR-378a-3p
- rno-miR-378a-5p
- rno-miR-433-3p
- rno-miR-494-3p
- rno-miR-499-5p
- rno-miR-543-5p
- rno-miR-7a-5p
- rno-miR-7b
- rno-miR-93-5p
- rno-miR-9a-5p
